Organism: Caenorhabditis elegans
Source: WormBase phenotype annotations

Genes whose perturbation gives this phenotype (1):
- haly-1 (Histidine ammonia-lyase): (allele) WBPaper00038278

Phenotype: cobalt hypersensitive
Animals respond to cobalt at a lower concentration or a shorter exposure compared to control animals.
Identifier: WBPhenotype:0002226
Parent terms: is a metal response variant; is a chemical hypersensitive
